Organism: Mus musculus
Source: TransmiR v3, ChIP-seq

Level 1: binding at a predicted promoter (1):
mmu-mir-101c

Transcription factor: Cdyl (chromodomain protein, Y chromosome-like)
